RPS6KA4 (Homo sapiens): relations recorded in MSigDB transcription factor motif sets

RPS6KA4 has its expression controlled by ATF4; BACH1; ELF2; ETS2; ETV4; GTF3A; JUN; NKX2-1; PAX4; REL; RELA; SP1.